Organism: Rattus norvegicus
Source: Gene Ontology annotations
Aspect: biological process
Evidence codes: IEA electronic annotation; ISO sequence orthology; ISS sequence or structural similarity

Genes annotated directly (3):
- Nat10 (N-acetyltransferase 10): involved in, IEA
- Heatr1 (HEAT repeat containing 1): acts upstream of, ISO
- Myc (MYC proto-oncogene, bHLH transcription factor): acts upstream of, ISS; ISO

Further genes annotated to more specific terms (241):
AABR07007121.1, AABR07049918.1, Aatf, Abt1, AC105531.1, AC118772.1, AC128901.1, Alg9, Ang, Bms1, Bop1, Brix1, Bud23, Bysl, C1d, Cavin1, Cdkn2a, Dcaf13, Ddx10, Ddx27, Ddx47, Ddx49, Ddx52, Ddx55, Dimt1,
Dis3, Dis3l, Dkc1, Drosha, Ebna1bp2, Eif6, Emg1, ENSRNOG00000064315, ENSRNOG00000069707, ENSRNOG00000070133, Ercc2, Eri1, Eri2, Eri3, Ern2, Esf1, Exosc1, Exosc10, Exosc2, Exosc3, Exosc4, Exosc6, Exosc8, Exosc9, Fbl,
Fbll1, Fcf1, Ftsj3, Gar1, Gemin4, Gtf2h5, Gtf3c1, Gtf3c2, Gtpbp4, Hnrnpm, Imp3, Imp4, Kri1, Las1l, LOC100359505, LOC102548369, LOC102551819, LOC108353425, LOC120093118, LOC120093238, LOC120095010, LOC120097744, LOC134478854, LOC134479437, LOC134479438,
LOC134483817, LOC134486107, LOC257642, Lsm6, Lsm6l1, Lyar, Mak16, Mars1, Mettl15, Mettl5, Mphosph10, Mphosph6, Mrm1, Mrm2, Mrm3, Mrto4, Mterf4, Mtrex, Myef2, Myg1, Nhp2, Nob1, Noc4l, Nol10, Nol11,
Nol6, Nol7, Nol8, Nol9, Nop10, Nop10l1, Nop14, Nop2, Nop53, Nop9, Npm1, Npm3, Nsa2, Nsun2, Nsun4, Nsun5, Nsun6, Nvl, Pdcd11, Pelp1, Pes1, Pih1d1, Pin4, Polr1a, Polr1b,
Polr1e, Polr1g, Polr3b, Pop1, Pop4, Ppan, Prkdc, Pwp1, Pwp2, Rbfa, Rbm34, Rcl1, Rexo1, Rexo4, Rexo5, Riok1, Riok2, Riok3, Rnasel, RNase_MRP, Rnf10, Rpf1, Rpf2, Rpl11, Rpl14,
Rpl26, Rpl27, Rpl35, Rpl35a, Rpl35l1, Rpl35l2, Rpl37, Rpl37l1, Rpl37l4, Rpl5, Rpl7, Rpl7a, Rpl7l1, Rpp40, Rps13, Rps13l1, Rps14, Rps15, Rps16, Rps16-ps7, Rps16l1, Rps17, Rps19, Rps19l3, Rps19l4,
Rps21, Rps24, Rps25, Rps27, Rps27l, Rps27l3, Rps28, Rps28-ps4, Rps28-ps5, Rps6, Rps7, Rpusd2, Rpusd3, Rpusd4, Rrp1, Rrp15, Rrp1b, Rrp36, Rrp7a, Rrp9, Rrs1, Sart1, Sbds, Sde2, Sirt7,
Slfn4, Slfn9, Slx9, Snu13, Snu13l1, Spin1, Spout1, Srfbp1, Taf1b, Tbl3, Tcof1, Tex54, Tfb1m, Tfb2m, Top1, Tp53, Trir, Trmt112, Tsr1, Tsr3, Urb1, Utp11, Utp14a, Utp15, Utp18,
Utp20, Utp23, Utp25, Utp3, Utp4, Utp6, Wdr12, Wdr18, Wdr3, Wdr36, Wdr43, Wdr55, Wdr74, Xrn1, Ybey, Zcchc4

GO term: rRNA metabolic process
The chemical reactions and pathways involving rRNA, ribosomal RNA, a structural constituent of ribosomes.
Identifier: GO:0016072
Synonyms: rRNA metabolism
Parent terms: is a RNA metabolic process
Child terms with annotated genes: rRNA processing (215); rRNA transcription (20); rRNA catabolic process (14)
